Organism: Gallus gallus
Source: Gene Ontology annotations
Aspect: biological process
Evidence codes: IEA electronic annotation

Genes annotated directly (1):
- SLC6A1 (solute carrier family 6 member 1): involved in, IEA

GO term: inorganic anion import across plasma membrane
The directed movement of inorganic anions from outside of a cell, across the plasma membrane and into the cytosol.
Identifier: GO:0098658
Synonyms: inorganic anion import into cell
Parent terms: is a inorganic anion transport; is a inorganic ion import across plasma membrane
